Organism: Homo sapiens
Source: DISEASES (Jensen lab), experiments channel; confidence from 1 to 5

Genes annotated directly: confidence 1, TIGA (32):
- SPPL3 (signal peptide peptidase like 3)
- MRPL34 (mitochondrial ribosomal protein L34)
- ANO8 (anoctamin 8)
- CD68 (CD68 molecule)
- WRAP53 (WD repeat containing antisense to TP53)
- DNAH2 (dynein axonemal heavy chain 2)
- FXR2 (FMR1 autosomal homolog 2)
- USE1 (unconventional SNARE in the ER 1)
- EFNB3 (ephrin B3)
- BABAM1 (BRISC and BRCA1 A complex member 1)
- MYO9B (myosin IXB)
- NR2F6 (nuclear receptor subfamily 2 group F member 6)
- CCDC91 (coiled-coil domain containing 91)
- USHBP1 (USH1 protein network component harmonin binding protein 1)
- TP53 (tumor protein p53)
- C12orf43 (chromosome 12 open reading frame 43)
- ANKLE1 (ankyrin repeat and LEM domain containing 1)
- OCEL1 (occludin/ELL domain containing 1)
- SENP3 (SUMO specific peptidase 3)
- PTHLH (parathyroid hormone like hormone)
- HNF1A (HNF1 homeobox A)
- MPDU1 (mannose-P-dolichol utilization defect 1)
- GTPBP3 (GTP binding protein 3, mitochondrial)
- SOX15 (SRY-box transcription factor 15)
- SAT2 (spermidine/spermine N1-acetyltransferase family member 2)
- EIF4A1 (eukaryotic translation initiation factor 4A1)
- ATP1B2 (ATPase Na+/K+ transporting subunit beta 2)
- DDA1 (DET1 and DDB1 associated 1)
- SHBG (sex hormone binding globulin)
- OASL (2'-5'-oligoadenylate synthetase like)
- ABHD8 (abhydrolase domain containing 8)
- PLVAP (plasmalemma vesicle associated protein)

Genes annotated directly: confidence 2, TIGA (14):
- COL11A2 (collagen type XI alpha 2 chain)
- RPS18 (ribosomal protein S18)
- DAXX (death domain associated protein)
- ZBTB22 (zinc finger and BTB domain containing 22)
- WDR46 (WD repeat domain 46)
- RING1 (ring finger protein 1)
- PFDN6 (prefoldin subunit 6)
- SLC39A7 (solute carrier family 39 member 7)
- VPS52 (VPS52 subunit of GARP complex)
- HSD17B8 (hydroxysteroid 17-beta dehydrogenase 8)
- TAPBP (TAP binding protein)
- RGL2 (ral guanine nucleotide dissociation stimulator like 2)
- B3GALT4 (beta-1,3-galactosyltransferase 4)
- RXRB (retinoid X receptor beta)

Term: triple-negative breast cancer
A breast cancer that is characterized by the absence of estrogen, progresterone and HER2 (EBBR2) receptors.
Identifier: DOID:0060081
Synonyms: HR-/HER2- breast cancer; HR-negative/HER2-negative breast cancer; human epidermal growth factor receptor 2 negative/hormone receptor negative breast cancer; TNBC; triple-negative breast cancer (TNBC / HR-/HER2-); triple-receptor negative breast cancer
Parent terms: is a HER2 negative breast cancer; is a hormone receptor-negative breast cancer
